# e2f1 destruction pathway

Organism: Homo sapiens
Source: Harmonizome dataset Biocarta Pathways
Set type: pathway
Association: protein-pathway associations from curated pathways
Measurement: association by literature curation

Genes (10):
- CCNA1 (cyclin A1)
- CCNE1 (cyclin E1)
- CDC34 (cell division cycle 34, ubiquitin conjugating enzyme)
- CDK2 (cyclin dependent kinase 2)
- CUL1 (cullin 1)
- E2F1 (E2F transcription factor 1)
- RB1 (RB transcriptional corepressor 1)
- SKP1 (S-phase kinase associated protein 1)
- SKP2 (S-phase kinase associated protein 2)
- TFDP1 (transcription factor Dp-1)

Link: http://cgap.nci.nih.gov/Pathways/BioCarta/h_skp2e2fPathway
